Organism: Mus musculus
Source: Alliance of Genome Resources disease annotations
Evidence codes: IEA electronic annotation

Associated genes (1):
- Cul3 (cullin 3): implicated via orthology, IEA based on CUL3 (Hsa)

Disease: neurodevelopmental disorder with or without autism or seizures
An autosomal dominant intellectual developmental disorder characterized by global developmental delay apparent in infancy, impaired intellectual development, and speech delay. Some patients develop seizures, and may show regression after onset of seizures that has material basis in heterozygous mutation in the CUL3 gene on chromosome 2q36.
Identifier: DOID:0061147
Synonyms: NEDAUS
Parent terms: is a autosomal dominant intellectual developmental disorder; is a syndrome
